# iia

Organism: Homo sapiens
Source: Harmonizome dataset GeneRIF Biological Term Annotations
Set type: biological term
Association: gene-biological term associations from literature-supported statements describing functions of genes
Measurement: association by literature curation

Genes (101):
- SLC34A3 (solute carrier family 34 member 3)
- HDAC9 (histone deacetylase 9)
- ACVR2B (activin A receptor type 2B)
- ACVR2A (activin A receptor type 2A)
- ESR2 (estrogen receptor 2)
- MYH2 (myosin heavy chain 2)
- ITGAV (integrin subunit alpha V)
- HIF1A (hypoxia inducible factor 1 subunit alpha)
- PLA2G10 (phospholipase A2 group X)
- RPS6 (ribosomal protein S6)
- KRT18 (keratin 18)
- WIPF1 (WAS/WASL interacting protein family member 1)
- PLA2G2F (phospholipase A2 group IIF)
- FCGR2A (Fc gamma receptor IIa)
- VAV1 (vav guanine nucleotide exchange factor 1)
- ITGA4 (integrin subunit alpha 4)
- CBL (Cbl proto-oncogene)
- RHOA (ras homolog family member A)
- VEGFA (vascular endothelial growth factor A)
- CIITA (class II major histocompatibility complex transactivator)
- CEACAM1 (CEA cell adhesion molecule 1)
- MARK2 (microtubule affinity regulating kinase 2)
- TRPM6 (transient receptor potential cation channel subfamily M member 6)
- ANKRA2 (ankyrin repeat family A member 2)
- KDR (kinase insert domain receptor)
- PLEKHG6 (pleckstrin homology and RhoGEF domain containing G6)
- ERCC1 (ERCC excision repair 1, endonuclease non-catalytic subunit)
- MYH9 (myosin heavy chain 9)
- EIF4EBP1 (eukaryotic translation initiation factor 4E binding protein 1)
- NOS3 (nitric oxide synthase 3)
- STK11 (serine/threonine kinase 11)
- POLG (DNA polymerase gamma, catalytic subunit)
- CYP2A6 (cytochrome P450 family 2 subfamily A member 6)
- S100A4 (S100 calcium binding protein A4)
- TLR4 (toll like receptor 4)
- BMPR2 (bone morphogenetic protein receptor type 2)
- MYL7 (myosin light chain 7)
- COL10A1 (collagen type X alpha 1 chain)
- FOXO3 (forkhead box O3)
- AQP5 (aquaporin 5)
- SIK2 (salt inducible kinase 2)
- PLA2G2D (phospholipase A2 group IID)
- PKN2 (protein kinase N2)
- HDAC4 (histone deacetylase 4)
- MYH10 (myosin heavy chain 10)
- MTOR (mechanistic target of rapamycin kinase)
- MMP10 (matrix metallopeptidase 10)
- RHOC (ras homolog family member C)
- F13A1 (coagulation factor XIII A chain)
- GSN (gelsolin)
- GP1BB (glycoprotein Ib platelet subunit beta)
- RPS6KB1 (ribosomal protein S6 kinase B1)
- DDR1 (discoidin domain receptor tyrosine kinase 1)
- GTF2A1 (general transcription factor IIA subunit 1)
- ARFGEF1 (ARF guanine nucleotide exchange factor 1)
- PLA2G4A (phospholipase A2 group IVA)
- HDAC2 (histone deacetylase 2)
- TP53 (tumor protein p53)
- SRXN1 (sulfiredoxin 1)
- INHBA (inhibin subunit beta A)
- CTNNB1 (catenin beta 1)
- PPP2R2A (protein phosphatase 2 regulatory subunit Balpha)
- MYC (MYC proto-oncogene, bHLH transcription factor)
- CXCL8 (C-X-C motif chemokine ligand 8)
- MYH14 (myosin heavy chain 14)
- RFXANK (regulatory factor X associated ankyrin containing protein)
- F13B (coagulation factor XIII B chain)
- COL1A2 (collagen type I alpha 2 chain)
- P2RX7 (purinergic receptor P2X 7)
- BMP7 (bone morphogenetic protein 7)
- GTF2A2 (general transcription factor IIA subunit 2)
- TOP2A (DNA topoisomerase II alpha)
- AURKB (aurora kinase B)
- COL2A1 (collagen type II alpha 1 chain)
- CD36 (CD36 molecule (CD36 blood group))
- HDAC7 (histone deacetylase 7)
- LRP1 (LDL receptor related protein 1)
- ARFGEF2 (ARF guanine nucleotide exchange factor 2)
- FOXO1 (forkhead box O1)
- MEF2A (myocyte enhancer factor 2A)
- ALB (albumin)
- VIM (vimentin)
- IRF2 (interferon regulatory factor 2)
- SYK (spleen associated tyrosine kinase)
- UCP3 (uncoupling protein 3)
- LGALS1 (galectin 1)
- HDAC5 (histone deacetylase 5)
- CRP (C-reactive protein)
- SIK3 (SIK family kinase 3)
- MYBPH (myosin binding protein H)
- MYL2 (myosin light chain 2)
- PLA2G2A (phospholipase A2 group IIA)
- MARK3 (microtubule affinity regulating kinase 3)
- SAA1 (serum amyloid A1)
- MAPK14 (mitogen-activated protein kinase 14)
- PHB1 (prohibitin 1)
- MCM2 (minichromosome maintenance complex component 2)
- TRPM7 (transient receptor potential cation channel subfamily M member 7)
- ERBB2 (erb-b2 receptor tyrosine kinase 2)
- PKN1 (protein kinase N1)
- F10 (coagulation factor X)
